# GOBP_DEADENYLATION_DEPENDENT_DECAPPING_OF_NUCLEAR_TRANSCRIBED_MRNA

Organism: Homo sapiens
Source: MSigDB 2026.2.Hs, GO biological process

deadenylation-dependent decapping of nuclear-transcribed mRNA

Members (20):
DCP1B, LSM6, PATL2, DCP1A, DCPS, EDC4, CAPRIN1, LSM7, XRN1, EDC3, DCP2, LSM4, LSM1, DDX6, LSM3, CNOT7, PATL1, LSM2, EIF4ENIF1, LSM5

Exact source: GO:0000290
